GO term: regulation of vitamin D receptor signaling pathway
Species: Gallus gallus
Database: Gene Ontology annotations
Description: Any process that modulates the frequency, rate or extent of vitamin D receptor signaling pathway activity.
Identifier: GO:0070562
Synonyms: regulation of VDR signaling pathway; regulation of vitamin D receptor signalling pathway
Parent terms: is a regulation of response to nutrient levels; is a regulation of intracellular signal transduction
Regulates: regulates vitamin D receptor signaling pathway
Child terms with annotated genes: positive regulation of vitamin D receptor signaling pathway (4)
Aspect: biological process
Evidence codes: IEA electronic annotation

Genes annotated directly (1):
- SNW1 (SNW domain containing 1): involved in, IEA

Further genes annotated to more specific terms (3):
MN1 RXRA VDR
